TBX22
Homo sapiens, Harmonizome dataset Pathway Commons Protein-Protein Interactions

T-box 22. This gene is a member of a phylogenetically conserved family of genes that share a common DNA-binding domain, the T-box. T-box genes encode transcription factors involved in the regulation of developmental processes. Mutations in this gene have been associated with the inherited X-linked disorder, Cleft palate with ankyloglossia, and it is believed to play a major role in human palatogenesis. Alternatively spliced transcript variants encoding different isoforms have been found for this gene. [provided by RefSeq, Jul 2008] (NCBI Entrez Gene Database, 50945)

Link: http://www.ncbi.nlm.nih.gov/gene/50945
Set type: interacting protein
Association: protein-protein associations from low-throughput or high-throughput protein-protein interaction data
Measurement: association by data aggregation

Genes (4):
- STIP1 (stress induced phosphoprotein 1)
- HSP90AA1 (heat shock protein 90 alpha family class A member 1)
- HSP90AB1 (heat shock protein 90 alpha family class B member 1)
- APP (amyloid beta precursor protein)
